Organism: Homo sapiens
Source: Probes & Drugs

Targets (5):
- DRD2 (dopamine receptor D2): cellular pActivity 6.04
- DRD3 (dopamine receptor D3): cellular pActivity 6.49
- DRD1 (dopamine receptor D1): cellular pActivity 6.06
- HRH1 (histamine receptor H1): cellular pActivity 6.25
- HRH3 (histamine receptor H3): cellular pActivity 8.31

Compound: PD090659
